FOXI1 (forkhead box I1)
Homo sapiens, ChEA3 tissue library, breast

Content: genes co-expressed with the factor in samples of this tissue

Co-expressed genes (300):
DEFB1, SOSTDC1, CA3, NOXO1, NEURL3, IGFL1, WFDC2, ATP6V1B1, SLC34A2, IL34, IRX1, TMPRSS11E, PROM1, CRABP1, NCMAP, CLDN10, PI3, NANOS1, KLK10, RP11-65B7.2, BBLN, BBOX1, CFTR, LOXL4, PCDH8,
RPTN, HS3ST2, HADH, KLK7, KRT23, KLK6, TMEM213, KLK8, KLK5, GCHFR, CCL28, GMDS, LTF, NTRK2, NGFR, ATP6V1G3, SOWAHB, MMP7, MELTF, MGP, TACSTD2, TMEM238, GABRP, TFCP2L1, ZPLD1,
GSTA1, SLPI, CTC-518B2.8, TRPV4, LYNX1, ANO4, RCAN2, SMPX, CITED4, PIGR, SNORC, MMP12, TMEM51, FJX1, KRT15, MPC1, CLDN8, DEFA10P, RP11-206P5.1, VWA1, SORBS2, PADI2, CDC42EP5, C6orf15, CXCL16,
FAHD2A, TTC9, ASCL3, MIA, FGFBP2, PTN, PLA2R1, MMP15, SLC28A3, NDRG2, RDH10, FGFBP1, ACTBL2, SH3RF2, ARL4C, C1orf122, AGAP1, F8A2, CEACAM1, AC234582.1, PYGB, MYO5B, FZD1, TAGLN, KRT7,
AC138028.1, RP1-172H20.4, KIT, RBPMS, AC006262.11, FUT2, CRB3, RNF225, ENDOG, GNA11, GIPC1, HSPD1P21, LOC102724560, RP11-302F12.1, NPM2, CLDN11, ADCYAP1, CMTM7, FAM167B, LY6E, POPDC1, PRRG2, SPRR3, RCAN1, MESP1,
KLK9, GLYATL2, RASD1, TMPRSS2, SLC25A23, CDH19, DCHS2, DGKI, ATP5F1EP1, NCCRP1, THEM6, ERICH5, LY6D, MGAT4B, ALDH1A3, SPINK7, FAM3D, RP11-467J12.4, MTUS1, ST6GALNAC5, SOX9, CHCHD10, NT5DC2, RP11-123J14.4, SPINK5,
PRSS8, NCK2, CCDC9B, ATP6V0A4, DAB2IP, FZD7, FAM20C, MVD, PDLIM4, FDFT1, PGLS, MATN4, TMEM125, PROM2, CNMD, RASSF10, LITAF, MEX3D, SLC5A1, RP11-170N16.2, SYNM, CLDN7, KLK11, HS3ST1, RASAL1,
PGBD5, FXYD3, GALNT11, RHCG, TSPO, TTC22, HES4, MRAS, TMEM102, FAM89B, ADORA1, BACE2, CYB5R2, DEFT1P2, EPHB3, ELF3, MAL, CD59, YWHAH, CCL2, PLPP2, NR2F6, TPM1, ANKRD9, NPC2,
FA2H, KDR, IFFO2, ATP6V0D2, ATP6V0C, ACSL1, CDK2AP1, SNX18, SLC12A2, TRABD2B, IGFL1P1, CD9, CFAP95, PYCARD, KAZN, TPPP2, ANXA11, LCN2, SPRR4, CEACAM7, CLDN23, LSR, PRKX, BARX2, NCOA7,
ATP6V1C2, CAPN1, ITGB8, HAPLN3, TNFSF13, ZNF524, GPX1, CSRP1, ADRA2B, TSR3, SELENOW, CDC42EP1, RNASE1, ATP6V0E2, SEMA3E, CX3CL1, POPDC3, ACTL10, CACUL1, B4GALNT3, S100B, MFGE8, CARD18, AC007325.4, ACAT2,
BHLHE41, MFSD6L, TLR1, ACTR1B, SAA2-SAA4, MGARP, CLDN3, PPP1CB, EFNA5, KRTCAP3, PRR18, RRAGD, PRUNE2, PDZK1IP1, ADGRF1, TLR2, PTGES2, TNFSF15, FBXL15, DMRT2, FIBIN, MICALL1, VWA5A, CTXN1, PLEKHF1,
LRATD1, CYBA, CD8B2, LPIN1, ARVCF, OAT, SFRP1, SCAND1, ANXA3, PRSS12, NAP1L4, BPGM, ARSA, PRR7, CALB2, TPGS1, FAM114A1, TNFRSF10C, TGFB2, MYL9, FDPS, RP11-517B11.6, COBL, IRS2, SAA2
